# NCI-H510A

Organism: Homo sapiens
Source: Harmonizome dataset GDSC Cell Line Gene Expression Profiles
Set type: cell line
Association: gene-cell line associations by differential expression of gene across cell lines
Measurement: gene expression by microarray

disease: carcinoma; small cell lung cancer (unknown primary) (Cell Line Ontology, CLO_0008092)

High expression (276):
SNIP1, COQ7, DNAJC10, SMC2, CENPS, ZNF24, PPIE, GNL2, CDCA8, DNALI1, DPH2, RPRD1A, ERI3, MTF1, TRAPPC3, ERI2, OLA1, SCRN3, PRKRA, XRCC5, COTL1, ZNF706, MYCL, MEP1B, GRM8,
PSMB2, OR51E2, HMGB3P1, PARK7, RNF186, YRDC, ZNF322P1, MBIP, HAT1, SYT17, HS2ST1, SSX2, HMGB3, ATP6V0B, SDF4, UTP11, ZMYM1, ENY2, ATP5MC3, SSB, CXCL13, NDUFS5, ICMT, TRIT1, SNRPD2,
ARL6IP1, MAPRE2, PHF8, CDC7, SSX1, LIFR, SPA17, THAP9, RPF1, NNAT, HPCAL4, MYCBP, SARDH, TPTE, PHF14, BRDT, RAB23, LUZP4, TMEM14A, RNF138, LRRC8B, POLR2K, PDK1, OXCT2, ARL3,
MTOR, DDI2, CCNE2, MRPS28, LRP12, CDKL2, MPL, CELP, SSX3, COX11, EFHC1, PAX9, PTH2R, NTHL1, PPP4R3B, KCNF1, KLHL23, MAGEF1, KLK12, CBLN1, HLTF, MCM3, ZBTB6, EBNA1BP2, ENO1,
HEATR3, PIMREG, INTS8, NELL1, VEZF1, CACNA1A, IMPA1, CEL, MRPS15, MRTFB, HP1BP3, RBBP9, BMP8B, PSMD1, MAGEA8, TRIP12, METTL5, GET1, SFRP5, PLN, MSH2, CORT, DPY19L4, PCDH17, RRAGC,
KRTAP4-7, SH3GLB1, FGF12, AQP2, PIGP, CAND1, CLDN11, GNB1, ULK2, NCKAP1, NR0B2, SF3A3, KNTC1, IFT70A, NEURL1, NSG2, OPCML, FBXO21, CYP11B2, UCP3, ASCL1, DCLRE1A, TOX3, OTUD3, TGFBR1,
ZBTB10, TMEM38B, CDK11B, CCT6A, SLC35E2A, ARG2, NIPSNAP3B, NPTX1, DEPDC1, PIGN, GSTA4, UBE2E3, MPPE1, DYNC1I2, RAN, PDZD7, GRP, GINS2, PRIM2, CFHR4, AVIL, POLR2B, H4C3, HTR2B, NKX2-1,
CPNE3, DTNA, TBK1, TARDBP, SP3, BHMT, PRPSAP2, AGO1, AVP, CBX1, TBX5, NEUROG3, CRHBP, ATRN, EMC2, EXOSC10, CACNA1E, C1QL1, CRNKL1, TBXT, SZT2, KIT, ST8SIA3, LSM4, GABRG3,
SRSF3, MAF, AACS, ZNF180, CALCA, MNS1, BAGE, SCGN, NIPSNAP2, THRAP3, ASTN1, PDE6D, HS3ST2, RMDN1, RIF1, MT1G, HAPLN1, NEB, KLHDC3, ZMPSTE24, LPGAT1, CA10, TPD52, PRIM1, TRIP13,
ENPP4, SNX16, KDM4A, PER3, B4GALT2, LMAN1, CCP110, PGD, KCND2, JADE3, C1GALT1C1, TRIM36, POU4F2, MAP2K4, GIGYF2, FOXN1, RNF34, SDHA, DDC, SCG3, PHTF1, BBS10, SMC3, PTBP2, CCT2,
CDC5L, RASL11B, EXD2, DHX40, CTPS1, TMSB15A, IQCK, GPC3, HAPLN2, NOL4, SCN3A, PCSK1, TUBD1, MPDU1, OR6A2, PROX1, RPA3, SCIN, KIAA0586, PPT1, OR12D2, PDPR, SSX5, UGT2A1, PABPC4,
SPMAP2

Low expression (171):
XPNPEP1, ELP4, DNM2, PPP1R15A, MED15, ARHGAP1, CES2, NDUFS3, PEX16, MAP4, ARFGAP2, POLG, HOMER3, FKBP15, KBTBD4, ADCY6, STX16, NAB2, LARP1, ATG13, MICA, RETSAT, METTL17, PIK3CB, PFKFB3,
CDC23, CLK4, TOB2, DHRS3, TRMT2A, ARHGEF1, TPRA1, REST, TTC23, ZKSCAN8, SREK1IP1, EHD1, GJA1, JRKL, FAM53B, ETFB, SLC38A12, SEC24A, ZC3H3, TLN1, FYCO1, SLC5A5, TCF25, NUFIP1, LONRF3,
H2AJ, NSMAF, PORCN, PIEZO1, ATF7IP2, RIC8A, DUS2, ZXDC, SNX3, TGM4, GTPBP1, RAB3IL1, ADGRL1, CNOT3, SSH1, GATAD2A, ZNF408, UFM1, ADD1, PLAUR, YARS1, ARHGEF9, NFAT5, DERL1, CXCR2,
IKBKB, CYP2A13, FHIP2B, RELA, DIAPH1, EPC1, ZDHHC7, DAB2, ZDHHC18, TBC1D2B, RNF123, VAPA, CCND1, NCK1, CTRC, ZNF324B, PES1, RUFY1, DHRS2, EMP3, GJA10, ELAC1, IMPDH1, GYPA, PRKRIP1,
STUB1, WDR37, HLA-E, SHARPIN, INPP5A, LGALS4, CELF1, BPESC1, SOX5, RMDN3, ZNF428, HPS4, PHACTR2, NR2E3, EDC4, PI4KB, USP4, ZNF623, SART1, HHIPL2, ORAI3, DNAAF5, SMURF1, PPARD, JAK3,
CLTB, ETHE1, GAK, LARS1, AMDHD2, MKNK2, KLK5, RNH1, SLC7A5, GFUS, ATP5F1D, PML, FAF2, TBC1D5, OTUD4, B3GAT1, KCNE5, FLJ21369, CLCF1, MCL1, FASTK, RBM48, CCN3, ANKRD36B, NUDT18,
RAD52, SPATA2, FOXO3, MICB, HDAC7, PFDN1, LY6E, DTX2, ZNF394, SLC7A6, UCN, APTX, GLYR1, SLC19A1, RB1, GSTT1, CROT, MLANA, ARFGAP1, CD81, KLHL18
